# PTPN11

Organism: Homo sapiens
Source: Harmonizome dataset KEA Substrates of Kinases
Set type: kinase
Association: substrate-kinase associations from low-throughput or high-throughput phosphoproteomics data
Measurement: association by data aggregation

protein tyrosine phosphatase, non-receptor type 11. The protein encoded by this gene is a member of the protein tyrosine phosphatase (PTP) family. PTPs are known to be signaling molecules that regulate a variety of cellular processes including cell growth, differentiation, mitotic cycle, and oncogenic transformation. This PTP contains two tandem Src homology-2 domains, which function as phospho-tyrosine binding domains and mediate the interaction of this PTP with its substrates. This PTP is widely expressed in most tissues and plays a regulatory role in various cell signaling events that are important for a diversity of cell functions, such as mitogenic activation, metabolic control, transcription regulation, and cell migration. Mutations in this gene are a cause of Noonan syndrome as well as acute myeloid leukemia. Two transcript variants encoding different isoforms have been found for this gene. [provided by RefSeq, May 2012] (NCBI Entrez Gene Database, 5781)

Genes (5):
PTK2B GAB1 PDGFRB PTK2 SRC

Link: http://www.ncbi.nlm.nih.gov/gene/5781
